# Hmga1

Organism: Mus musculus (genes given as human orthologs)
Source: Harmonizome dataset JASPAR Predicted Mouse Transcription Factor Targets 2025
Set type: transcription factor
Association: target gene-transcription factor associations predicted using known transcription factor binding site motifs
Measurement: association by computational motif search

high mobility group AT-hook 1. This gene encodes a non-histone protein involved in many cellular processes, including regulation of inducible gene transcription, integration of retroviruses into chromosomes, and the metastatic progression of cancer cells. The encoded protein preferentially binds to the minor groove of A+T-rich regions in double-stranded DNA. It has little secondary structure in solution but assumes distinct conformations when bound to substrates such as DNA or other proteins. The encoded protein is frequently acetylated and is found in the nucleus. At least seven transcript variants encoding two different isoforms have been found for this gene. [provided by RefSeq, Jul 2008] (NCBI Entrez Gene Database, 3159)

Genes (2500):
VN1R5, SYCP3, SPIN2B, PRAMEF7, OR4C15, OR5P2, OR8K3, PRL, ZNF34, OR5B3, OR14C36, OR8G5, TAS2R14, RBMY1D, DEFA6, OR4A16, OR8H3, SULT2A1, ALYREF, OR5H15, IFNA7, FBXW12, MRGPRX1, OR5T3, KLRC1,
CLDN34, KLK1, OR7G2, OR2AG2, PRSS2, EIF1AY, CSTA, OR5AN1, OR5T2, OR7E24, SLCO1A2, OR5AC2, OR5K4, OR14A2, ZNF429, SSX4B, OR10AG1, KRTAP10-11, OR6C70, CYP4F12, KRTAP4-3, OR8G3, TAS2R10, OR7D4, SPOP,
H2AL3, RNASE3, OR5AL1, CD200R1, OR5K3, OR5D3, OR51F1, OR4F17, HSD3B1, PCDHB5, CLEC4C, ANG, NLRP4, OR52R1, TRIM5, SERPINA3, ZNF780A, REG1B, OR4C16, OR2T5, OR4B1, OR4L1, MNDA, OR5W2, CYP3A5,
OR5D18, OR4X2, OR8D1, OR8B12, OR4D10, SERPINB9, PPP4R3C, CCL21, OR5M9, RGS18, OR56B1, TAAR8, OR4C46, KRTAP13-3, PMEL, CATIP, CHIA, AKR1B10, KRTAP4-5, VN1R4, SPINK9, OR52N2, OR10G9, OR8K5, OR4S2,
MAGEB6, PCDHB4, HLA-DOB, OAS1, DSG1, OR10A3, OR9K2, POTEA, OR5M11, OR6K2, THOC2, SLC22A9, OR51B6, COPS2, OR8D2, OR8B3, SERPINB6, OR5K2, CRISP3, OR2AK2, SIRPB1, OR6C6, FPR2, SPATA31F1, CD300LF,
PALLD, H4C15, KLRB1, DHX29, MTREX, CFHR1, OR2L13, OR7G3, PRR23B, OR10Q1, SERPINI2, TMPRSS15, RP9, HAVCR1, OR5B12, AQP4, GZMB, SPAM1, OR6C1, CDC5L, MYBPC1, PCDHA4, MSANTD5, CMC4, APOBEC1,
LPA, OR2L8, DESI2, OR9H1, VPREB1, CABYR, SEMG2, SH3BGRL, RGS21, ZNF233, MGAT4C, OR2A14, ZNF775, OR5L1, OR2AP1, PHF11, OR6C76, MAGEA10, S100A9, TAS2R13, GPRC6A, APOL3, OR6C3, OR5M3, RAET1E,
OR1N1, BCL2L2, CDH19, BEX4, OR11H4, RNF213, ESM1, OR5F1, POU4F3, TRIM6-TRIM34, OR52E6, OR4K5, TEX15, BCL2A1, ADAM20, LY6S, OR2A1, TCL1B, ERN2, SFT2D1, OR11H7, GLOD5, OR1J1, XYLB, OR4C45,
CYP2R1, PNKD, GBP2, TMX3, OR10W1, MMP12, ANXA10, EPGN, OR56B4, SMIM18, MED7, MMRN1, MFAP1, OR4C11, OR6C74, OR7A17, DEFB113, VWA5A, PDGFRL, OR51Q1, USP51, LZTS1, GAPDH, TRIM43B, KDELR2,
GBA1, GPR183, OR56B2, PRDX5, AMTN, OR2W3, OR51F2, LIPF, ERMAP, KLHL41, OR6K3, CYLC1, TFAP2B, TOP3B, OR5V1, LURAP1L, NDST4, OR13G1, UGT2A3, PSMA7, KCTD18, PTPRB, CPXCR1, ENAM, CSN1S1,
OR10H2, NUP210L, OR7G1, PSKH1, KYAT1, GMNC, OR2A2, DNAH12, OR51B4, OR4K1, CES1, TMPRSS11E, NLRP9, CPB1, VPS13B, OR5D16, PCDHB14, CES2, AADACL4, SPINK6, TMEM191B, SULT1E1, SCPPPQ1, SORBS2, CPEB4,
SFTPA2, LRRC19, PIK3C2G, BRINP3, RAD21L1, RPAP2, OR4C6, ANKRD37, GFM1, CSTF2T, PTRH2, OR8J3, DTHD1, OR4K15, EVI2B, SLC39A12, ACOT1, CXADR, OR2Y1, EIF3J, HTR2B, CMTR2, LOC105378220, MYH7B, OMG,
SETX, TAS2R46, PSMC1, ZNF212, DSCAM, LILRB5, PRPS1L1, HDAC9, OR8A1, HNRNPC, LARP7, IL13RA2, BCL11B, OR10D3, TMPRSS11D, PPP1R2B, TECRL, OR52N5, CLEC1B, ARHGEF33, UGT1A7, KANSL1, RBM8A, BMP5, FPGT-TNNI3K,
UGT2A1, ADSL, SIRT4, PLPPR2, CLCN7, C1QTNF7, TMEM35B, CYBB, NARS1, OR52N4, UGT3A2, UBL4A, CCDC172, PCDHB15, GSDMC, ZC3H13, ITLN1, VPS72, PCDHGA7, KIF18A, METTL15, SYTL5, TCHH, QRFPR, HECTD4,
CAPZA1, TGIF2LY, ANKRD45, OR9G4, CCDC8, OR5P3, TSNAX-DT, RNF7, LSM10, CAVIN4, RBMXL1, HRH4, RSBN1, OR6C65, OR2H1, RPS23, CSMD3, FSBP, BRS3, GNAT3, UGT2A2, STYXL1, ADGRF5, TRAT1, ZNF845,
PCDHB2, FAM9B, SERPINB3, DDI2, FDFT1, MAGOHB, MYLK4, CASP12, H2BC13, CP, CHAF1A, SCHIP1, THEMIS, OR9I1, TTF1, KIAA1958, TCP10L, PZP, OR5M1, SLC22A6, CCDC126, PCLAF, MED27, OR6F1, SPINT4,
ZNF226, RIPK2, DYSF, VAPB, IGFL4, IGFN1, ZG16, MAGEL2, OR5AP2, GBP4, ECI2, ASTN1, OR5B2, DTX2, MYH15, RPLP2, EEF2K, CFAP299, STYX, CLVS1, PLAG1, PCDHGA11, HOXC6, F13A1, TLR7,
PLSCR4, NRAS, FBXO34, CD209, AP5M1, TAS2R4, DNAAF10, GPR141, BCKDHB, OR5J2, FTH1, GJA1, TUBB, H3-4, CD1D, PHTF1, GRID2IP, NRIP2, DNA2, GLIPR1L1, PPBP, TCF7L2, GLMN, IL6ST-DT, PRSS23,
EPRS1, TLK2, GOLGA8B, RPL15, OR1J4, TMPRSS11F, OR56A4, SCFD1, SGO2, TRIM52, OR14J1, ATP5MGL, ZKSCAN8, DBR1, LRRN4CL, KIAA2012, OPN5, OR5D14, CCNB1IP1, OR9G9, OR51E2, TIGD4, OR1B1, LRRD1, TRHR,
MSR1, SMPX, CCN2, APBA3, MRPL54, STAP1, SLC39A10, ADORA3, TMIGD3, IRGM, OR2F2, IQCJ, EPS15, ADGB, NARS2, AADAC, HCLS1, HEMGN, PHF20L1, UBE3C, IWS1, KCNJ13, MACROD2, CLEC16A, MYH10,
DLX6, REG1A, SREK1IP1, NUP42, RBM33, STRIT1, LARP4, CFLAR, VIRMA, CCP110, AOC2, OR6N1, NEUROD6, HMGCLL1, TMEM182, SLFN12L, FER, ZNF266, TMEM217, SCN2A, PCDHGB7, RPL22L1, APMAP, MTLN, OR10V1,
OR10X1, OR4N5, HOXB3, DYNLT1, GAL3ST3, OR2T7, GTF2IRD2B, STK25, XIRP2, FBF1, TFAP2D, RNF113A, KRR1, OR2T1, CATSPERE, DCSTAMP, FAM161B, COQ6, SBDS, NME5, SAMD9L, HS3ST1, LMLN, XRCC5, DNAJC6,
DIP2C, MAGEB18, CHURC1, CHURC1-FNTB, UPK3BL1, RAB29, SLC7A13, KDM5D, TTC23, DCTN5, PALB2, CTAG1B, RBBP5, TANK, CCDC196, MAGEB5, ASDURF, TGM6, OR4A15, OR1S2, MDFIC2, CDHR4, OR51G1, LRRTM4, IAPP,
CPA4, PGAP1, OR52A5, CCL27, SUCLG1, DPH5, ASPN, ACOT9, GADD45GIP1, ALPK2, SCARA5, ASB17, AFM, CCDC181, NUBP2, SELENOP, VPS41, SMIM9, SLC38A1, ERCC5, RAG2, CCNB3, RNASEH1, FANCL, GPRC5D,
COPS3, ZSWIM1, LOXL2, IL20RB, ENPP3, ATP10D, RD3L, ROBO1, PLAAT3, LOC112694756, HUWE1, PSMB2, OR6C75, ACSM4, ZRANB1, LIPH, KLF18, DYNC1I2, MGAM2, YBEY, SLC5A12, OR10A4, GRIPAP1, TM4SF19, ACSM3,
MPZ, LMCD1, SPRY1, ODAM, DMRT2, KCNV2, BPNT1, SERPINB2, GABRG1, CYFIP1, AURKB, EPC1, YLPM1, OGFRL1, EHD3, WDR11, CLEC2D, ALPK3, NR1I3, SPINK14, MEF2C, WDR41, MYLK3, ABCB1, COX16,
OSTN, SNAP23, SIAH3, CABS1, RGS17, MNAT1, SCML2, MRPL58, ATOH7, CCDC169, WEE2, OR51C1, PMP2, ZDHHC21, LNX1, USP8, RAB3GAP1, ZNF280B, DAB2, HELLS, GNG10, CXCL10, ADAM21, HSD11B1, GSTK1,
HOXB6, DSPP, SULF1, SPATA17, TP63, PCBP2, OLIG3, SCOC, MTNR1A, SPINK8, OLFM3, ADAMDEC1, KLHL6, AVEN, FER1L6, BRD3, OR51E1, OR4C12, TMEM45A, MRPL40, KRT28, PLEKHA1, PSMA8, FAM204A, NECAP1,
GPR75-ASB3, GPR75, RDX, MFF, ALKBH1, OR10A2, TAS2R39, GALE, OGN, KRTAP4-1, SLC30A9, LAMB3, CNBD1, GTF3C3, OLR1, KHDC1L, PNPLA8, RRH, FOXJ3, NUDT12, SF1, CACNB2, MTM1, CCR9, OR1A2,
EVI2A, MMP13, KRT222, ADH7, TNFRSF10D, KLHL4, A3GALT2, MXI1, SPMIP8, GLO1, CDH10, WDR31, FGF7, MS4A12, BRCC3, SRFBP1, COG7, ATAT1, RNF34, OPALIN, TFPI2, DYNC1I1, MUC19, SMIM8, OR4P4,
SARAF, GPR15LG, CLEC12A, NUCKS1, COMMD3, LUC7L, SRP54, VGLL1, HOATZ, HBE1, CPSF6, UBE2S, POLR3E, METAP2, CTAGE9, OR4D11, ANGPTL1, EPHX2, SLC36A1, DSG3, LRRTM3, OR4F15, CLEC4G, RPS9, RIPK1,
GPX8, IER3IP1, FBXO10, LSG1, EFEMP2, AGBL4, LRIG3, MMAA, EP300, ZSCAN12, PDE7B, LIAT1, CYP7A1, SLC35F6, CD86, CSRP1, IPO7, SPICE1, ANKAR, EVI5, RNF103-CHMP3, NBDY, NIPSNAP3A, OR51L1, MCMDC2,
CXCR5, SPTLC3, GHITM, FGL1, ANKEF1, UBR3, SOCS6, TASL, C5, UBQLN2, PMCH, ANGPTL3, SLCO1B1, CAMK4, MTO1, MTRF1, ARHGEF3, SNRPN, ADRA1A, KRT25, KHDC3L, ZNF274, TAAR5, UPB1, TMCO1,
SLCO1C1, PSTPIP2, POT1, CST9L, TP53RK, PRPF39, WDR49, IFNG, RUNX2, UXT, CCL23, QARS1, RNF20, TEX13D, MMADHC, OR51V1, IL22, TACO1, SNRPD2, RIOX2, GCC2, XCR1, HAT1, FDXACB1, TOX4,
DNAH7, SGK3, MAPK1IP1L, IL11RA, ALDH1A1, CRACD, SLITRK6, AGTR1, CACNA1D, INS, ZNHIT2, XKR9, CABP5, IFT70B, SPATA4, DMXL1, TNPO2, NTN4, SEL1L2, GSPT2, SLCO6A1, TCERG1, FPR1, FABP7, OR56A3,
LIPI, RTL3, OLFM4, G6PC1, HBQ1, ORM2, PLSCR1, SAXO6, TAC3, BAHCC1, MYBBP1A, ZNF665, SYDE2, OR52E2, ZFYVE27, ADAM12, FYB1, AKR1E2, BTG4, DOCK8, TKTL2, ZNF618, DCAF11, NDUFA12, BRD8,
KIF20A, AGTPBP1, NAA35, H1-3, POLR2C, AOC3, SETSIP, SRCAP, GCSAM, RSPH4A, CTNNBIP1, FBXO21, SWSAP1, WASHC2C, TMEM69, AEBP2, TOR1B, RMND1, MBOAT4, SFPQ, KRTAP13-2, DAAM1, TMED9, CCM2L, OR2W1,
RXFP1, CD36, GPN3, SLC25A26, EFCAB11, TDP1, CNNM1, PDE5A, MS4A6A, ASB4, BMP2, MMP27, ZNF239, HMGB2, SMIM23, WDR48, DRC2, RNF222, AP4S1, PIGS, CA1, ZNF426, ACTL6A, FKBP9, HOOK1,
KBTBD6, SLC25A31, ATP6V1H, RGS20, INTU, DNM2, SMIM26, MEPE, FABP4, KLK6, ST20-MTHFS, RSKR, ATP5F1A, SLC39A8, CA2, CSNK2A2IP, EDEM1, NFU1, FABP2, OR8U1, GFAP, WASH8P, LRRC66, RPS6KA6, GBGT1,
ADAT2, SLC25A14, TMT1A, MDH2, MS4A5, RGS10, SYF2, KDM1B, TIMD4, PLPP3, KATNAL1, USP46, OR51D1, RAVER2, MPC1L, DLGAP1, BOK, SGF29, ZNF791, PLPPR5, TMPRSS12, MTMR7, OR5BS1, KRTAP4-12, IL2,
AHSP, PLCXD3, GCA, POC1A, RNASE1, REG4, GRM5, P2RY14, MBD3L5, TWNK, OR8D4, CYP4F2, HDX, PCDHB16, ASCL4, MORC2, WDR20, HTR1A, NDC80, PM20D1, HMGXB4, SLC14A2, CLINT1, FNDC8, PPY,
RNF212B, CFAP276, GLYAT, ITIH6, CNTNAP4, CD300LG, FAM156A, SEC16B, DCTN3, MMAB, TFEC, TPH1, B3GAT3, FBXO46, OR6X1, ACER3, PDCL3, TMEM17, CCDC89, GDAP1, LRIF1, DDX1, MTMR14, PRKD3, DLX3,
COPS8, APOD, GLMP, CCL28, CREB3L4, IQCF6, LMAN1, ABI2, PCDHGA12, UBE2A, LIPM, SLX1A, BOLA2B, INPP4A, PYGB, KIAA1210, ID4, MFAP3L, TFEB, COX15, CUTC, CHCHD7, NLRP5, ARL8B, NYAP2,
WDR17, SQOR, OAZ2, ARRDC3, OR5AS1, WDR76, OR2D2, MSTN, F13B, CPLX4, CNTF, FDCSP, UCHL1, GBE1, ZNF207, HCFC1R1, CERS1, OR4D6, CD247, ACOT6, UBE2Z, KLKB1, SLC16A4, TRIT1, RPL4,
CYLC2, ALPK1, STX19, EFCAB13, RPL27, SYNPO2, KIFC1, SACM1L, FCRL1, FASTKD1, VSIG1, ARHGEF7, MTFR2, TBC1D1, PBK, ZKSCAN7, NCAPD2, KLK13, TMEM116, ZNF121, INTS5, CSGALNACT2, MMP1, PTGS2, ITPKB,
PELI2, OR52J3, FLOT1, TAF7, AGBL2, PTPRC, CCT6A, WDR12, PMEPA1, SPART, AGTR2, NMU, LMNTD1, OR2AJ1, FIGN, H1-2, LIN9, WDR45, CATSPERD, SUPV3L1, GEMIN6, CUBN, PDHX, CYP4F22, MCTS1,
WWOX, BAG6, CSRNP3, CCR5, USP32, PLEKHG3, FMN2, GBP6, GJA5, TARM1, TNFSF18, GINM1, PPIL4, MRPL9, B3GNT5, POLN, PLOD2, PAPPA, PRMT2, ABCA6, COX5A, OR8U3, CKLF, GLIPR1L2, OR10S1,
NUP35, ADGRG7, FYTTD1, POLK, OTOA, MS4A13, VEGFD, ZNF750, PCDHB6, PTGS1, TMEM62, SCN3A, DDX27, MBNL1, SERPINB8, EQTN, TYW2, SLC7A4, SLC31A2, NUDT13, HTR2C, NAIF1, TSC22D2, LCOR, QNG1,
PNISR, PRXL2C, TRNT1, MYH1, CFAP44, TCEAL9, ZMAT5, APOOL, AGA, ARHGEF6, CRB1, ZNF711, SPTBN2, LIN7C, RMDN2, OR8K1, PLAU, MYEF2, CD5L, USP13, CCR1, MARCHF10, GP9, BNIP2, PCDHA9,
MTCL3, ASCL3, OR2K2, AMELX, MRE11, CDKL2, LRRC37A2, TXNDC8, TMEM38B, OR13A1, CFAP97, ADCK1, MRNIP, SYVN1, POU3F4, SLC4A1AP, GPM6A, PHOSPHO2, CFAP210, FAM237A, HIC2, KERA, CPA6, CSNK1G3, SERPINB1,
RHAG, NOLC1, DEFB105B, OR5I1, MPHOSPH10, SLC6A20, FMR1NB, DRGX, AURKAIP1, CRISPLD1, COQ3, MBOAT2, KLHL24, PLAC8L1, TRAF6, MED12, SLC6A19, GLRA3, ZKSCAN4, TNFSF8, CDC14A, FAM53C, NEK10, ECM2, TMEM243,
OR4D2, RPS13, ISOC2, SPINK7, EPB41L2, USP45, DMD, PSEN2, NNMT, PRR32, PFKFB2, KCNU1, CISD1, COXFA4, TPTE, RASSF9, RO60, AURKC, SGPP2, PGR, MMP9, AHI1, POLG2, ERMARD, DYNLT2,
AKNAD1, DNAJC5, NETO1, AQR, ART4, SERPIND1, DIS3L, OR1Q1, ELP6, KHDC4, CYCS, SSBP2, RNF8, PPHLN1, ZCRB1, PPP1CB, GALNT1, CTNNB1, PTP4A2, PCDHGA1, YIPF7, IRAG2, SEMA3A, PLA2G4E, MFN1,
NAA20, TEX47, ORC4, MCM3AP, PHF20, ATIC, CTBS, VWC2L, RAD51AP2, A1CF, DEPDC1, ANXA11, RDH12, UBAP1L, VGLL3, SNX13, PPP1R14B, NEMP2, HSPA9, FAM110B, COL8A1, PRORP, PFKM, EFCAB9, EIF1B,
DCPH1, EID3, TAGAP, IKZF2, SMPD4, SP4, MORF4L2, OR5B21, UNC93A, MYO3A, NUDT19, CRISP2, JADE1, MRPL30, SGCB, IMPDH2, RPL36AL, SRPRB, ABCA8, PXT1, FAM220A, SMIM10L3, KRT26, AIFM2, NLGN1,
RERGL, RLN1, PPP1R9A, PLEKHA8, OR6N2, CASK, AHCYL2, UBASH3B, SDHAF3, OR12D3, TCEAL6, UGT1A3, TET1, MROH2A, HOXB5, TXN2, FSTL5, CLIC1, FYN, CCDC88A, SLC38A2, P2RY12, OR4C3, KCTD14, NBAS,
ANP32B, CTSK, IMMT, OR2T8, TMEM26, MOCS1, THSD1, POLR2D, CWF19L2, COLEC10, RAB33B, SLC25A15, PPID, LSM14A, CRTAC1, OIT3, WDR35, STX8, AICDA, TMED2, HAUS1, ZNF445, PRR27, STARD7, OTUD7B,
TGM5, PCDHA1, KCTD4, MED30, DNAJC19, ADAM23, FAM107B, MPO, SERPINB13, LUM, OR9Q1, THAP11, NOL6, PARP2, NPRL3, PTCD3, FAXC, RARS2, ORC3, PCDHB3, PRICKLE1, STON1-GTF2A1L, CADPS2, STMN2, DUS4L,
COG5, POLR3C, RNF115, ZNF639, ZNF724, DUSP28, KLHL15, OR13D1, ANAPC7, ZBTB33, ZSWIM2, OR4A47, IGIP, EGFL7, IMPACT, CENPU, PCDHB12, UCHL3, CASQ2, LRFN5, AKAP4, THBS2, BRK1, LRRC2, SLC25A19,
PPT1, SPG21, AKAP6, MLLT10, SLC4A10, MKLN1, NDUFAF6, VMA21, C1R, OTUD6A, SERPINA5, PIM2, CRCP, ASL, LLGL1, LRRC18, LEO1, OR52E4, QRSL1, DDX11, COLGALT1, NQO2, TULP4, SLC15A5, FAM90A19,
SFTA2, ACOT4, IGSF11, CTSF, DSC3, OR51I1, TSHR, PELI1, MRPL13, RNASE9, MRPS31, FGFRL1, IQGAP1, KCNH7, HPSE2, FOXL1, BACE1, OR8B8, WIPI2, MOCS2, KCNH6, SNAI2, SYP, HPRT1, DNAI2,
OTOGL, ADCYAP1, LRRC69, PPP1R17, ZNF713, OR5M8, ISY1-RAB43, ZNF383, SELENOM, TIMELESS, DLGAP5, PLRG1, SHPRH, RBM19, INMT, RPS6KA3, RFESD, OR5AR1, KNG1, PHGDH, FLG2, FAM13A, SLC29A2, RINT1, OR6C68,
ENSA, CHGA, DDI1, IFI44L, ZNF436, SLPI, MYT1L, SYSRN, MTMR2, TYW1, SNRPB2, HOMER1, PARM1, FAM167B, SENP6, TRIM8, FMO3, DAPK1, MPG, MAF, ICE1, PLEKHB2, ILF2, AMMECR1L, PCDHGA2,
TAF15, CXCL9, CELF1, SPATA46, LZTFL1, SCRG1, TAF2, ZNF608, DZANK1, NRDC, ALAS2, SPAG5, TTR, PNLIP, NSMCE2, WASHC5, FAM111A, MRPL41, MALSU1, ZNF213, VWA3B, PCDHGA5, CLEC4D, GNPTAB, DRAM1,
DEGS1, ORAI2, RFX8, GTSF1, KYNU, ADAT3, REDIC1, TPP2, CDON, NEB, KLHL27, CACNA1F, ALDOB, PLCB4, NAA15, RAB39B, GABRA1, ZFHX3, CCDC3, NDUFB11, IRAK1BP1, TMEM126B, TRIML2, MDN1, IL5RA,
UBA1, NAT8, MS4A7, TMEM223, CAPN7, TMPRSS7, SLC46A3, OR10H3, TRDN, SLC51B, BRMS1L, RIMOC1, FTL, PGAP6, STRC, FAT1, IL10RB, GGT5, MYO18B, ZFHX4, BNIP1, ATP6V1E2, SERPINA2, ARHGAP15, ATG4C,
SSB, SIRAL2, BEX3, SELENOS, FAM32A, RBM7, MPPE1, CIMIP1, SULT6B1, EPPIN, MMP19, ZWILCH, EMC7, CYB5A, DYM, RCBTB1, SLC5A2, ACAD9, BANK1, ARL5B, EIF4A2, GTF2H2C, GANC, CCDC90B, KCNJ8,
PGK1, HYAL4, RAI2, CLCN3, HCFC2, TRIM26, UTP20, GEMIN2, EMD, HYOU1, TIMM10, OAZ3, TCHHL1, ZNF605, CFP, RNPC3, SERTM2, RMDN1, H1-1, SPATA16, DCP1A, SERPINA9, TUBB3, TWF2, UTS2B,
IL17RE, MCPH1, XK, TMEM68, LDHAL6B, A1BG, WDR64, CCDC138, IL1RAPL1, IFNE, PLA2G2D, BSPRY, ARHGEF26, PSMD2, OR51S1, HENMT1, DNAJC27, SEMA6D, PSMC6, WDR19, TSPYL1, POPDC3, MECR, DIPK1C, GSTA5,
ACSM2B, ADHFE1, MAP9, BTF3L4, TESK2, OR6A2, GPR34, VXN, IARS1, TLR8, KIF5C, SESN3, LARS1, HEPH, GIMD1, LYSMD4, P2RY10, ZNF827, OR8I2, CRK, PRTG, SYT2, B4GALNT1, DSG4, UPK1B,
PEDS1, FBXO16, OMD, TMEM106B, YEATS4, MPZL2, CRNKL1, RADX, CHAC2, SLC25A18, CST3, DEFB135, SND1, HSD17B4, NOC2L, OR10P1, RUBCN, PNPT1, XCL1, CDC40, UBL7, ENPP6, DYRK1B, GTPBP10, PEBP4,
TTLL13, GASK1B, SIN3B, DPPA4, AADACL2, SNX15, RAPGEF4, TMEFF2, ZNF449, APOH, TEFM, DEFB132, GPR22, F9, METTL18, FIRRM, CTSA, MLANA, PYGO2, RNF19A, RPLP1, DUSP19, CFAP58, LRRC71, NPY1R,
MYNN, SEC62, COLEC12, CCNC, UBXN2B, OSBPL11, SCGB3A2, PES1, CALHM4, COX5B, PI4K2B, FABP12, SPATS2, COMMD6, CHD9, PSMD6, EPS8, ACP3, GIMAP4, IRAK2, STAM2, MEIG1, OR51A7, PABPC3, CCDC180,
HORMAD2, LGALS8, IKZF3, MGRN1, MAEL, MTIF2, AMBN, KLF17, RPL6, EIF5B, TXNDC9, ELP2, RUFY1, TM2D1, HP1BP3, SHOC1, GPR18, ASH2L, SALL2, FBXL4, FAM135B, FKTN, AMPD1, ZMAT2, MRRF,
NPPC, FBXW10, ANXA13, MAT1A, TMPRSS4, SFMBT1, PP2D1, OR6C2, NUP160, RAB36, ABCB11, TMEM230, KCNE4, VPS37C, SENP2, PPP4R4, SMG5, TMEM79, POGLUT2, KRT33A, ACCSL, DNAL1, POC5, SLFN11, ANKRD50,
MLH3, CDR2L, TAF1L, ANKRD49, IL5, HBA2, C3AR1, NOP58, HSBP1L1, OR8B4, TSPOAP1, RB1CC1, NAF1, CNGA3, TYK2, ABHD12B, ADAM18, CLDN20, CCDC22, SDC2, MTERF1, EFCAB6, MROH1, FAM133B, PSMD9,
EBI3, CSNK1A1, OR4Q3, PNKP, PTPRQ, WDR5B, WAC, DAPP1, MUC15, PHF14, ARHGAP18, PCOLCE2, ID3, TSR2, FCRLA, MINDY4B, UCHL5, MNT, CENPI, ENO1, PCDHA8, TMEM50A, NTSR2, SPINK5, BAAT,
HDAC4, SLC26A7, N4BP2L2, MPEG1, BUB1B-PAK6, CHFR, PARD6G, CBR1, UTS2, IL21, FMO4, ESR1, PPP1R16B, NDFIP2, OR5C1, FAM236B, RCCD1, ASB14, SCG2, SPATA13, GP6, FGGY, LRRC28, DMTF1, CCDC62,
GJD4, RDH16, BORCS7, PIK3C3, HEG1, SMYD5, TLCD4, RDH14, OR1D2, TTLL3, ZNF606, BLOC1S6, MID2, CALHM5, MRPL45, ZNF510, ARL17B, UBAP1, ANKH, TMEM123, RIOK3, ITGB1, DDX18, LUZP2, CWH43,
PHYHIPL, ATP5MC2, KLRK1, CCDC54, CTNNA3, FBLIM1, TAS2R3, LYPD8, ATP12A, PRR9, CALD1, ABHD5, OMA1, SLCO2B1, DNAJB7, TAF7L, AMPD3, CDCA7, CXCL13, OR10Z1, SAP18, OR9A2, OSGIN2, PLPP6, GNL3,
PBRM1, PIP4P2, MGA, TAF1B, NAMPT, PSMB5, KCNC3, FAM171B, PGAM4, SAMSN1, CD320, IL31RA, METTL2B, OTC, TNFRSF18, SLC35G1, MORF4L1, CLEC4M, SNRNP35, SLC25A43, AASDH, PECR, TMEM169, DAW1, LYPD3,
TPST2, CRYGA, GNAO1, DEPTOR, TRAPPC3L, PTGER3, IL15RA, PKHD1L1, ZNF281, PPFIBP1, TSSK3, ADCK2, ECT2L, CRYBG3, CCDC150, NAA25, DHX32, PEPD, TMEM214, POU2AF2, SF3B5, PPARGC1A, ATP8B4, KRT27, UCN3,
ABI3BP, HYDIN, ATP13A1, SLC1A3, OR13C3, HAO1, PLEKHS1, KPNA7, ARPC1A, POLR1D, RPL36, RHBDF2, NOM1, COL1A2, SOD2, FCSK, CLEC1A, ACTR3B, HOXD9, OR52H1, HMBS, FBL, ITFG2, SLC25A23, PPP2R2B,
CYTH3, FLRT2, AXIN2, GRXCR1, KRT39, EFCAB7, KCNE2, PCDHB7, FOXC2, SLC9C1, MYRFL, RPTOR, PTBP2, SLC25A38, TMEM71, TAF5, CREG1, ICAM4, STK32A, WARS2, TTC19, ZSWIM7, PHF8, CCDC148, ICE2,
TXNL4A, FOXN3, EXOC1, TRIM55, TSHZ1, ORMDL2, SIL1, MGST2, ERCC1, ZNF397, KNL1, PJA1, BTG1, HIVEP1, NRG4, TMEM266, SCLT1, KIF4B, GALR2, GRIN2D, CHAMP1, ZYG11A, TAL1, OR2A4, SLC10A2,
CHEK2, SIMC1, DNAJC10, CCL7, TECR, PCMTD2, FAM216A, OR13H1, BBS7, SGO1, CHTOP, MAP3K6, BCAP29, TSHB, PTCD1, GRID2, FBLN7, IQCF1, LRIT3, PRP4K, SETDB2, DUS3L, LGI1, LRRC8C, ELANE,
SLC26A6, SPTA1, GIMAP6, TECTB, PCDHB13, TRAF7, L1TD1, OR4C5, DDX59, TGFBRAP1, CDH9, RFPL4AL1, WNK3, STXBP2, PABPC1L, FAM170A, OR1N2, DCAF17, SMG6, AKR1C1, SRR, GMPS, GJE1, AGBL3, TMEM33,
MTG2, CCDC125, MAVS, DHRS4L2, TMEM115, RPL19, CRYL1, ARMCX4, DBT, TSLIG3B, PARD3, PRMT5, TXLNB, PCDHB9, SPATA31H1, POU2F2, NDC1, ACTR10, SF3B3, TAC4, PRSS16, MCOLN1, B3GALT2, TMEM131, TMEM242,
FGL2, DNAH3, KCTD16, SLC44A1, GLRX, RWDD3, TMED7, TMEM100, PCDHA2, CEP128, PHYH, SAMD15, LSM5, ZNF561, IGBP1, BPIFB3, CES3, ASPSCR1, MMS22L, SCLY, POLE2, HEATR1, COL3A1, OR9A4, GNG11,
CHORDC1, GALNT18, ZC2HC1C, FGF12, VPS39, NUDT16L1, EFHD1, ASB12, LANCL2, YKT6, ZNG1F, TEX46, SENP1, OXA1L, CCDC178, TYSND1, CTDSP2, HECTD2, EEF1B2, NDUFS1, ERCC6L, FAM171A1, RAMAC, HAND2, TINAG,
MICU1, SERPINB10, DDX4, SMARCAD1, TNFRSF17, LMOD2, FCN1, HHLA1, WRAP73, PRIM2, ARMCX1, MAN1A2, CDH18, PCDH20, CLTA, TBC1D19, SLC43A3, PRSS55, CNOT9, SMOX, CLPB, PIGA, PTPN18, IL18R1, FBLN1,
CEP78, NANP, NINL, TMPRSS11A, OR1F1, CDK2AP2, ABLIM1, GABRR2, CNTNAP2, TCP11L2, IL36RN, ARHGEF12, OR52B2, LGSN, KCTD20, OXT, APH1A, SLC35F1, GDA, PPIP5K2, GIN1, EMC9, ADAM30, PNMA8A, CKS1B,
GCG, QTRT1, OR2A12, CHRNB3, TBC1D21, ZNF638, UTP11, CAPN13, SPATA9, EIF1, IDI1, FCER1A, RGL4, PIMREG, CKMT2, GSTM3, IFT56, EPAS1, SPG7, IL17RD, RAD54B, GYPE, PARK7, LTO1, CBLIF,
CNPY4, TAF6, HSD17B10, ADGRL1, DEFB4B, RSBN1L, TAS2R42, CCDC70, RTTN, SNX2, PUM2, PTX4, SSC4D, APEH, ALG1, HOXC13, H2AC4, ZDHHC18, CTXND1, PCDHA3, PRLR, LIPT1, STAB2, RCAN2, ALCAM,
PLA2G4C, COQ5, CLDN7, NPR2, KEAP1, CFC1B, CMTR1, PRSS48, CCDC61, SLC13A2, BCL2L13, OR4F29, KCNRG, ARL14, EFCAB5, AATF, TBC1D20, CNOT7, BCL11A, PCDHGC5, MRPS10, DMRT3, HSPE1, SPEM2, HTATIP2,
CABIN1, EIF3F, CD69, ARHGAP28, CDH12, ZNF892, SPATA1, GNG5, NUFIP2, CSPP1, CPB2, EVA1C, HOXC11, CERCAM, SLC66A2, DHRS9, CHUK, COPS5, DDX10, WDR82, KRTAP1-4, OR10AD1, ANKRD1, NPHS2, SH3D19,
CCDC182, DGKE, HARBI1, FBXW2, PIK3CG, PPP3CC, CERS2, FAM151B, CES5A, TXNDC2, KIAA0319, ATP6V0A2, CLN5, BTBD18, NMS, AMDHD1, ACTR1B, MBL2, ASGR1, DNAJC5B, CNIH3, METTL22, DBF4, OR2J2, ZNF623,
ACKR4, SLC35G5, ELOVL5, ADGRA1, ARRDC5, MED16, AUTS2, DUT, ZNF582, ZNF474, HEPACAM2, VPS50, MTX3, SLITRK5, PRR14, MKS1, PPAN-P2RY11, ZMPSTE24, SMYD4, POLR1A, EIF4G1, PTX3, GCAT, BCO1, KNSTRN,
AIF1, PTAR1, RHBDD1, ZNF395, DOK2, EIF2AK3, RFK, EFCAB10, DEPDC5, H2AB2, LETM1, SMIM10L2B, CAPNS1, ARF4, BAZ2A, DHRS2, MYCBPAP, YTHDC1, OR2T6, MACC1, NEU4, ZBTB12, ASXL2, GFRAL, JAM2,
GYS2, IMMP2L, LPIN2, CD99L2, TATDN3, UTP14C, GNAT1, SKAP2, IDH3A, PXDN, SLC20A2, EGR1, CHMP1B, TENT5D, TSC22D4, LYRM9, MOSPD2, P4HA3, FBXW8, AGER, PPP1R13L, CHGB, IP6K2, RTKN2, RNF43

Link: https://ncbi.nlm.nih.gov/gene/15361
